Organism: Homo sapiens
Source: miEAA, miRWalk Pathways mature

microRNAs (7):
hsa-miR-155-5p, hsa-miR-26b-5p, hsa-miR-34a-5p, hsa-miR-335-5p, hsa-miR-124-3p, hsa-miR-30a-5p, hsa-miR-1-3p

microRNA set: P02769 Purine metabolism
